Gene list: PMC2547860__F6
Species: Homo sapiens
Database: Harmonizome dataset PFOCR Pathway Figure Associations 2024
Description: Networks among genes involved in milk fat synthesis (Pathway Figure Optical Character Recognition, )
Study: PMC2547860
Link: https://pfocr.wikipathways.org/figures/PMC2547860__F6.html
Set type: pathway
Association: protein-pathway associations extracted from figures in published literature
Measurement: association by literature curation

Genes (29):
ABCA1, ABCG2, ACACA, ACSL1, ACSS2, BTN1A1, DGAT1, EPO, FABP3, FADS1, FADS2, FASN, GPAM, INSIG1, INSIG2, LPIN1, LPL, OSBP, PPARGC1A, PPARGC1B, SCAP, SCD, SPHK2, SPTLC1, SREBF1,
SREBF2, THRSP, VLDLR, XDH
